Organism: Danio rerio
Source: Alliance of Genome Resources disease annotations
Evidence codes: IEA electronic annotation; TAS traceable author statement

Associated genes (144):
- adarb1a (adenosine deaminase RNA specific B1a): marker via orthology, IEA based on ADARB1 (Hsa) | implicated via orthology, IEA based on Adarb1 (Mmu)
- adarb1b (adenosine deaminase RNA specific B1b): marker via orthology, IEA based on ADARB1 (Hsa) | implicated via orthology, IEA based on Adarb1 (Mmu)
- als2a (alsin Rho guanine nucleotide exchange factor ALS2 a): implicated via orthology, IEA based on ALS2 (Hsa); IEA based on Als2 (Dme)
- als2b (alsin Rho guanine nucleotide exchange factor ALS2 b): implicated via orthology, IEA based on Als2 (Dme); IEA based on ALS2 (Hsa)
- aox5 (aldehyde oxidase 5): implicated via orthology, IEA based on AOX1 (Hsa)
- aox6 (aldehyde oxidase 6): implicated via orthology, IEA based on AOX1 (Hsa)
- apoea (apolipoprotein Ea): implicated via orthology, IEA based on APOE (Hsa)
- apoeb (apolipoprotein Eb): implicated via orthology, IEA based on APOE (Hsa)
- atp13a2 (ATPase cation transporting 13A2): implicated via orthology, IEA based on YPK9 (Sce) | implicated, TAS PMID:30992063
- atp13a3 (ATPase 13A3): implicated via orthology, IEA based on YPK9 (Sce)
- atxn2 (ataxin 2): implicated via orthology, IEA based on ATXN2 (Hsa)
- bcl2l1 (BCL2 like 1): implicated via orthology, IEA based on Bcl2l1 (Rno)
- bptf (bromodomain PHD finger transcription factor): marker via orthology, IEA based on BPTF (Hsa)
- c3a.1 (complement C3a, tandem duplicate 1): marker via orthology, IEA based on C3 (Rno)
- c3a.2 (complement C3a, tandem duplicate 2): marker via orthology, IEA based on C3 (Rno)
- c3a.4 (complement C3a, tandem duplicate 4): marker via orthology, IEA based on C3 (Rno)
- c5ar1 (complement C5a receptor 1): implicated via orthology, IEA based on C5ar1 (Rno)
- ccna1 (cyclin A1): implicated via orthology, IEA based on CLN2 (Sce)
- ccr11.1 (chemokine (C-C motif) receptor 11.1): marker via orthology, IEA based on CCR2 (Hsa)
- ccr2 (C-C motif chemokine receptor 2): marker via orthology, IEA based on CCR2 (Hsa)
- ccs (copper chaperone for superoxide dismutase): implicated via orthology, IEA based on CCS (Hsa)
- chchd10 (coiled-coil-helix-coiled-coil-helix domain containing 10): implicated, TAS (mg4) PMID:39260590
- chmp2ba (charged multivesicular body protein 2Ba): implicated via orthology, IEA based on CHMP2B (Hsa)
- chmp2bb (charged multivesicular body protein 2Bb): implicated via orthology, IEA based on CHMP2B (Hsa)
- dctn1a (dynactin subunit 1a): implicated via orthology, IEA based on DCTN1-p150 (Dme), Dred (Dme)
- dctn1b (dynactin subunit 1b): implicated via orthology, IEA based on DCTN1-p150 (Dme), Dred (Dme)
- dla (deltaA): implicated via orthology, IEA based on Delta (Dme)
- dlb (deltaB): implicated via orthology, IEA based on Delta (Dme)
- dlc (deltaC): implicated via orthology, IEA based on Delta (Dme)
- dld (deltaD): implicated via orthology, IEA based on Delta (Dme)
- dll4 (delta like canonical Notch ligand 4): implicated via orthology, IEA based on Delta (Dme)
- dpp6a (dipeptidyl peptidase like 6a): implicated via orthology, IEA based on DPP6 (Hsa)
- dpp6b (dipeptidyl peptidase like 6b): implicated via orthology, IEA based on DPP6 (Hsa)
- eif2ak2 (eukaryotic translation initiation factor 2-alpha kinase 2): marker via orthology, IEA based on EIF2AK2 (Hsa)
- epg5 (ectopic P-granules 5 autophagy tethering factor): implicated via orthology, IEA based on Epg5 (Mmu)
- epoa (erythropoietin a): marker via orthology, IEA based on EPO (Hsa)
- epob (erythropoietin b): marker via orthology, IEA based on EPO (Hsa)
- ewsr1b (EWS RNA-binding protein 1b): implicated via orthology, IEA based on caz (Dme)
- fus (FUS DNA/RNA binding protein): implicated, TAS (sa15506) PMID:32380281 | implicated via orthology, IEA based on FUS (Hsa)
- gdnfa (glial cell derived neurotrophic factor a): marker via orthology, IEA based on GDNF (Hsa)
- gdnfb (glial cell derived neurotrophic factor b): marker via orthology, IEA based on GDNF (Hsa)
- golt1bb (golgi transport 1Bb): implicated via orthology, IEA based on CG32576 (Dme)
- got1 (glutamic-oxaloacetic transaminase 1, soluble): implicated via orthology, IEA based on GOT1 (Hsa)
- grna (granulin a): implicated via orthology, IEA based on GRN (Hsa) | marker via orthology, IEA based on GRN (Hsa)
- grnb (granulin b): marker via orthology, IEA based on GRN (Hsa) | implicated via orthology, IEA based on GRN (Hsa)
- gsk3aa (glycogen synthase kinase 3 alpha a): implicated via orthology, IEA based on GSK3A (Hsa)
- gsk3ab (glycogen synthase kinase 3 alpha b): implicated via orthology, IEA based on GSK3A (Hsa)
- gsk3ba (glycogen synthase kinase 3 beta, genome duplicate a): implicated via orthology, IEA based on GSK3B (Hsa)
- gsk3bb (glycogen synthase kinase 3 beta, genome duplicate b): implicated via orthology, IEA based on GSK3B (Hsa)
- hdac4 (histone deacetylase 4): marker via orthology, IEA based on HDAC4 (Hsa)
- hmgb1a (high mobility group box 1a): implicated via orthology, IEA based on HMGB1 (Hsa)
- hmgb1b (high mobility group box 1b): implicated via orthology, IEA based on HMGB1 (Hsa)
- hnrnpa1a (heterogeneous nuclear ribonucleoprotein A1a): implicated via orthology, IEA based on HNRNPA1 (Hsa)
- hnrnpa1b (heterogeneous nuclear ribonucleoprotein A1b): implicated via orthology, IEA based on HNRNPA1 (Hsa)
- igf1ra (insulin like growth factor 1a receptor): marker via orthology, IEA based on Igf1r (Rno)
- igf1rb (insulin like growth factor 1b receptor): marker via orthology, IEA based on Igf1r (Rno)
- igf2r (insulin like growth factor 2 receptor): marker via orthology, IEA based on Igf2r (Rno)
- itih3b.1 (inter-alpha-trypsin inhibitor heavy chain 3b, tandem duplicate 1): marker via orthology, IEA based on ITIH4 (Hsa); IEA based on Itih4 (Rno)
- itih3b.2 (inter-alpha-trypsin inhibitor heavy chain 3b, tandem duplicate 2): marker via orthology, IEA based on ITIH4 (Hsa)
- itpr2 (inositol 1,4,5-trisphosphate receptor, type 2): implicated via orthology, IEA based on ITPR2 (Hsa)
- jag1a (jagged canonical Notch ligand 1a): implicated via orthology, IEA based on Ser (Dme)
- jag1b (jagged canonical Notch ligand 1b): implicated via orthology, IEA based on Ser (Dme)
- jag2a (jagged canonical Notch ligand 2a): implicated via orthology, IEA based on Ser (Dme)
- jag2b (jagged canonical Notch ligand 2b): implicated via orthology, IEA based on Ser (Dme)
- kdr (kinase insert domain receptor (a type III receptor tyrosine kinase)): marker via orthology, IEA based on KDR (Hsa)
- keap1a (kelch like ECH associated protein 1a): marker via orthology, IEA based on KEAP1 (Hsa)
- keap1b (kelch like ECH associated protein 1b): marker via orthology, IEA based on KEAP1 (Hsa)
- kif1b (kinesin family member 1B): marker via orthology, IEA based on Kif1b (Rno)
- kif20a (kinesin family member 20A): implicated via orthology, IEA based on SMY1 (Sce)
- kif5aa (kinesin family member 5A, a): implicated via orthology, IEA based on KIF5A (Hsa)
- kif5ab (kinesin family member 5A, b): implicated via orthology, IEA based on KIF5A (Hsa)
- lcn15 (lipocalin 15): marker via orthology, IEA based on Lcn2 (Rno)
- lrrk2 (leucine-rich repeat kinase 2): marker via orthology, IEA based on LRRK2 (Hsa)
- mapta (microtubule-associated protein tau a): implicated via orthology, IEA based on ptl-1 (Cel)
- mmp2 (matrix metallopeptidase 2): marker via orthology, IEA based on MMP2 (Hsa)
- mmp9 (matrix metallopeptidase 9): marker via orthology, IEA based on MMP9 (Hsa)
- mstna (myostatin a): implicated via orthology, IEA based on Mstn (Rno)
- mstnb (myostatin b): implicated via orthology, IEA based on Mstn (Rno)
- mthfr (methylenetetrahydrofolate reductase (NAD(P)H)): implicated via orthology, IEA based on MTHFR (Hsa)
- mtrex (Mtr4 exosome RNA helicase): marker via orthology, IEA based on MTREX (Hsa)
- nefla (neurofilament light chain a): marker via orthology, IEA based on NEFL (Hsa) | implicated via orthology, IEA based on NEFL (Hsa)
- neflb (neurofilament light chain b): implicated via orthology, IEA based on NEFL (Hsa) | marker via orthology, IEA based on NEFL (Hsa)
- nefmb (neurofilament medium chain b): implicated via orthology, IEA based on Nefm (Rno)
- nfe2l2a (nfe2 like bZIP transcription factor 2a): marker via orthology, IEA based on NFE2L2 (Hsa)
- nfe2l2b (nfe2 like bZIP transcription factor 2b): marker via orthology, IEA based on NFE2L2 (Hsa)
- nr1d2b (nuclear receptor subfamily 1, group D, member 2b): implicated via orthology, IEA based on Eip75B (Dme)
- nr1d4a (nuclear receptor subfamily 1, group D, member 4a): implicated via orthology, IEA based on Eip75B (Dme)
- nr1d4b (nuclear receptor subfamily 1, group D, member 4b): implicated via orthology, IEA based on Eip75B (Dme)
- nrg1 (neuregulin 1): implicated via orthology, IEA based on NRG1 (Hsa)
- optn (optineurin): implicated via orthology, IEA based on OPTN (Hsa)
- pfn1 (profilin 1): implicated via orthology, IEA based on PFN1 (Hsa)
- pgfa (placental growth factor a): marker via orthology, IEA based on PGF (Hsa)
- pgfb (placental growth factor b): marker via orthology, IEA based on PGF (Hsa)
- pon1 (paraoxonase 1): implicated via orthology, IEA based on PON3 (Hsa)
- pon2 (paraoxonase 2): implicated via orthology, IEA based on PON2 (Hsa), PON3 (Hsa)
- pon3.1 (paraoxonase 3, tandem duplicate 1): implicated via orthology, IEA based on PON3 (Hsa)
- ppargc1a (peroxisome proliferator-activated receptor gamma, coactivator 1 alpha): marker via orthology, IEA based on PPARGC1A (Hsa)
- psmc4 (proteasome 26S subunit, ATPase 4): implicated via orthology, IEA based on Psmc4 (Mmu)
- psmc5 (proteasome 26S subunit, ATPase 5): implicated via orthology, IEA based on RPT6 (Sce)
- ptgdsa (prostaglandin D2 synthase a): marker via orthology, IEA based on Lcn2 (Rno)
- ptgdsb.2 (prostaglandin D2 synthase b, tandem duplicate 2): marker via orthology, IEA based on Lcn2 (Rno)
- ptgs2a (prostaglandin-endoperoxide synthase 2a): marker via orthology, IEA based on PTGS2 (Hsa)
- ptgs2b (prostaglandin-endoperoxide synthase 2b): marker via orthology, IEA based on PTGS2 (Hsa)
- ptprz1a (protein tyrosine phosphatase receptor type Z1a): marker via orthology, IEA based on Ptprz1 (Rno)
- ptprz1b (protein tyrosine phosphatase receptor type Z1b): marker via orthology, IEA based on Ptprz1 (Rno)
- rapgef2a (Rap guanine nucleotide exchange factor 2a): implicated via orthology, IEA based on RAPGEF2 (Hsa)
- rapgef2b (Rap guanine nucleotide exchange factor 2b): implicated via orthology, IEA based on RAPGEF2 (Hsa)
- raraa (retinoic acid receptor, alpha a): marker via orthology, IEA based on Rara (Rno)
- rarab (retinoic acid receptor, alpha b): marker via orthology, IEA based on Rara (Rno)
- rnasel2 (ribonuclease like 2): implicated via orthology, IEA based on ANG (Hsa)
- rnasel3 (ribonuclease like 3): implicated via orthology, IEA based on ANG (Hsa)
- sarm1 (sterile alpha and TIR motif containing 1): implicated via orthology, IEA based on tir-1 (Cel)
- serpinf1 (serpin peptidase inhibitor, clade F (alpha-2 antiplasmin, pigment epithelium derived factor), member 1): marker via orthology, IEA based on SERPINF1 (Hsa)
- slc11a2 (solute carrier family 11 member 2): implicated via orthology, IEA based on SLC11A2 (Hsa)
- slc1a2a (solute carrier family 1 member 2a): marker via orthology, IEA based on SLC1A2 (Hsa)
- slc1a2b (solute carrier family 1 member 2b): marker via orthology, IEA based on SLC1A2 (Hsa)
- sod1 (superoxide dismutase 1, soluble): implicated, TAS (zf503) PMID:24092880 | implicated via orthology, IEA based on SOD1 (Hsa), SOD1 (Sce), Sod1 (Dme), sod-1 (Cel) | marker via orthology, IEA based on SOD1 (Hsa)
- sptlc1 (serine palmitoyltransferase, long chain base subunit 1): implicated via orthology, IEA based on LCB1 (Sce)
- sqstm1 (sequestosome 1): implicated, TAS PMID:42349423 | implicated via orthology, IEA based on sqst-1 (Cel)
- stmn2a (stathmin 2a): implicated via orthology, IEA based on Stmn2 (Mmu)
- stmn2b (stathmin 2b): implicated via orthology, IEA based on Stmn2 (Mmu)
- syt13 (synaptotagmin XIII): marker via orthology, IEA based on SYT13 (Hsa)
- taf15 (TAF15 RNA polymerase II, TATA box binding protein (TBP)-associated factor): implicated via orthology, IEA based on TAF15 (Hsa), caz (Dme)
- tardbpa (TAR DNA binding protein a): marker via orthology, IEA based on TARDBP (Hsa) | implicated via orthology, IEA based on TARDBP (Hsa), TBPH (Dme), tdp-1 (Cel)
- tardbpb (TAR DNA binding protein b): implicated, TAS PMID:33499374; TAS PMID:19959528 | marker via orthology, IEA based on TARDBP (Hsa) | implicated via orthology, IEA based on TARDBP (Hsa), TBPH (Dme), tdp-1 (Cel)
- tfam (transcription factor A, mitochondrial): implicated via orthology, IEA based on TFAM (Hsa)
- tia1 (TIA1 cytotoxic granule-associated RNA binding protein): implicated via orthology, IEA based on PUB1 (Sce)
- tia1l (cytotoxic granule-associated RNA binding protein 1, like): implicated via orthology, IEA based on PUB1 (Sce)
- tial1 (TIA1 cytotoxic granule-associated RNA binding protein-like 1): implicated via orthology, IEA based on PUB1 (Sce)
- ubqln4 (ubiquilin 4): implicated via orthology, IEA based on Ubqn (Dme), ubql-1 (Cel)
- unc13a (unc-13 homolog A (C. elegans)): implicated via orthology, IEA based on UNC13A (Hsa)
- vapa (VAMP (vesicle-associated membrane protein)-associated protein A): implicated via orthology, IEA based on Vap33 (Dme), vpr-1 (Cel)
- vapal (VAMP (vesicle-associated membrane protein)-associated protein A, like): implicated via orthology, IEA based on Vap33 (Dme), vpr-1 (Cel)
- vapb (VAMP (vesicle-associated membrane protein)-associated protein B and C): implicated via orthology, IEA based on VAPB (Hsa), Vap33 (Dme), vpr-1 (Cel)
- vcp (valosin containing protein): implicated via orthology, IEA based on TER94 (Dme), cdc-48.1 (Cel)
- vdra (vitamin D receptor a): implicated via orthology, IEA based on VDR (Hsa)
- vdrb (vitamin D receptor b): implicated via orthology, IEA based on VDR (Hsa)
- vegfaa (vascular endothelial growth factor Aa): marker via orthology, IEA based on VEGFA (Hsa)
- vegfab (vascular endothelial growth factor Ab): marker via orthology, IEA based on VEGFA (Hsa)
- zgc:100846 (zgc:100846): implicated, TAS PMID:23720273; TAS PMID:35963713; TAS (zf4372) PMID:41961863 | implicated via orthology, IEA based on alfa-1 (Cel)
- zgc:136908 (zgc:136908): implicated via orthology, IEA based on TER94 (Dme), cdc-48.1 (Cel)
- zgc:153704 (zgc:153704): marker via orthology, IEA based on Lcn2 (Rno)
- zgc:56231 (zgc:56231): implicated via orthology, IEA based on SMY1 (Sce)
- znf106a (zinc finger protein 106a): implicated via orthology, IEA based on Zfp106 (Mmu)

Further genes annotated to more specific terms (57):
- pcdh2a34 (protocadherin 2 alpha 34)
- pcdh2a28 (protocadherin 2 alpha 28)
- gsto1 (glutathione S-transferase omega 1)
- anxa11b (annexin A11b)
- nek1 (NIMA-related kinase 1)
- pcdh2a31 (protocadherin 2 alpha 31)
- gsto2 (glutathione S-transferase omega 2)
- pcdh2a10 (protocadherin 2 alpha 10)
- matr3l1.1 (matrin 3-like 1.1)
- erbb4a (erb-b2 receptor tyrosine kinase 4a)
- pcdh2a22 (protocadherin 2 alpha 22)
- vps54 (VPS54 subunit of GARP complex)
- anxa6 (annexin A6)
- chchd2 (coiled-coil-helix-coiled-coil-helix domain containing 2)
- tuba1a (tubulin, alpha 1a)
- pcdh2a30 (protocadherin 2 alpha 30)
- setx (senataxin)
- trpm7 (transient receptor potential cation channel, subfamily M, member 7)
- pcdh2a27 (protocadherin 2 alpha 27)
- anxa4 (annexin A4)
- msi2b (musashi RNA-binding protein 2b)
- tuba8l2 (tubulin, alpha 8 like 2)
- pcdh1a4 (protocadherin 1 alpha 4)
- pcdh1a6 (protocadherin 1 alpha 6)
- tbk1 (TANK-binding kinase 1)
- tuba4l (tubulin, alpha 4 like)
- erbb4b (erb-b2 receptor tyrosine kinase 4b)
- pcdh2a32 (protocadherin 2 alpha 32)
- tuba8l4 (tubulin, alpha 8 like 4)
- hnrnpaba (heterogeneous nuclear ribonucleoprotein A/Ba)
- sncgb (synuclein, gamma b (breast cancer-specific protein 1))
- pcdh2a36 (protocadherin 2 alpha 36)
- spg11 (SPG11 vesicle trafficking associated, spatacsin)
- chmp2a (charged multivesicular body protein 2A)
- anxa11a (annexin A11a)
- sigmar1 (sigma receptor chaperone 1)
- msi2a (musashi RNA-binding protein 2a)
- sod2 (superoxide dismutase 2, mitochondrial)
- tuba8l3 (tubulin, alpha 8 like 3)
- tuba5 (tubulin alpha 5)
- pcdh2a33 (protocadherin 2 alpha 33)
- pcdh2a26 (protocadherin 2 alpha 26)
- pcdh1a3 (protocadherin 1 alpha 3)
- tuba2 (tubulin, alpha 2)
- atxn2l (ataxin 2 like)
- msi1b (musashi RNA binding protein 1b)
- lrp12 (low density lipoprotein receptor-related protein 12)
- nek8 (NIMA-related kinase 8)
- sncga (synuclein, gamma a)
- si:ch73-383l1.1 (si:ch73-383l1.1)
- tuba7l (tubulin, alpha 7 like)
- prph (peripherin)
- fig4a (FIG4 phosphoinositide 5-phosphatase a)
- tuba1b (tubulin, alpha 1b)
- pcdh2a8 (protocadherin 2 alpha 8)
- tuba8l5 (tubulin, alpha 8 like 5)
- pcdh2a29 (protocadherin 2 alpha 29)

Disease: amyotrophic lateral sclerosis
A motor neuron disease that is characterized by muscle spasticity, rapidly progressive weakness due to muscle atrophy, difficulty in speaking, swallowing, and breathing.
Identifier: DOID:332
Synonyms: ALS; AMYOTROPHIC LATERAL SCLEROSIS, TYPICAL; bulbar motor neuron disease; Charcot disease; Gehrig's disease; Gehrig disease
Parent terms: is a spinal cord disease; is a MOTOR NEURON ATROPHY; is a TDP-43 Proteinopathies
Child terms with annotated genes: amyotrophic lateral sclerosis type 8 (3); amyotrophic lateral sclerosis type 1 (10); amyotrophic lateral sclerosis type 6 (5); amyotrophic lateral sclerosis type 9 (4); amyotrophic lateral sclerosis type 10 (4); amyotrophic lateral sclerosis type 11 (1); amyotrophic lateral sclerosis type 12 (1); amyotrophic lateral sclerosis type 13 (1); amyotrophic lateral sclerosis type 15 (1); amyotrophic lateral sclerosis type 16 (1); amyotrophic lateral sclerosis type 18 (1); amyotrophic lateral sclerosis type 19 (3); amyotrophic lateral sclerosis type 20 (6); amyotrophic lateral sclerosis type 21 (1); amyotrophic lateral sclerosis type 22 (10); amyotrophic lateral sclerosis type 23 (4); sporadic amyotrophic lateral sclerosis (16); amyotrophic lateral sclerosis type 24 (2); amyotrophic lateral sclerosis type 25 (2); amyotrophic lateral sclerosis type 26 (1); amyotrophic lateral sclerosis type 28 (1); amyotrophic lateral sclerosis-parkinsonism/dementia complex 1 (1); Juvenile Amyotrophic Lateral Sclerosis (5); Frontotemporal Dementia and/or Amyotrophic Lateral Sclerosis (10)
